JPH3
Homo sapiens, miEAA, miRTarBase mature

microRNAs (11):
- hsa-miR-1470
- hsa-miR-1910-5p
- hsa-miR-202-5p
- hsa-miR-2276-5p
- hsa-miR-4469
- hsa-miR-455-3p
- hsa-miR-4667-3p
- hsa-miR-642a-5p
- hsa-miR-6749-3p
- hsa-miR-6845-3p
- hsa-miR-6892-3p
